# histone H3K27 trimethyltransferase activity

Organism: Macaca mulatta
Source: Gene Ontology annotations
Aspect: molecular function
Evidence codes: IEA electronic annotation

Catalysis of the reaction: L-lysyl27-[histone H3] + 3 S-adenosyl-L-methionine = 3 H+ + N6,N6,N6-trimethyl-L-lysyl27-[histone H3] + 3 S-adenosyl-L-homocysteine. This reaction is the successive addition of three methyl groups to the unmethylated lysine residue at position 27 of histone H3, producing histone H3K27me3.

Genes annotated directly (3):
- EZH1 (enhancer of zeste 1 polycomb repressive complex 2 subunit): enables, IEA
- EZH2 (enhancer of zeste 2 polycomb repressive complex 2 subunit): enables, IEA
- NSD3 (nuclear receptor binding SET domain protein 3): enables, IEA

Identifier: GO:0140951
Synonyms: histone H3-K27 trimethylase activity; histone H3K27 mono/di/trimethylase activity; histone H3K27 trimethylase activity; histone lysine N-trimethyltransferase activity (H3-K27 specific)
Parent terms: is a histone H3K27 methyltransferase activity
